# ethanolamine metabolic process

Organism: Caenorhabditis elegans
Source: Gene Ontology annotations
Aspect: biological process
Evidence codes: IBA biological aspect of ancestor

The chemical reactions and pathways involving ethanolamine (2-aminoethanol), an important water-soluble base of phospholipid (phosphatidylethanolamine).

Genes annotated directly: involved in, IBA (4):
- T09B9.3 (glycerophosphodiester phosphodiesterase family protein)
- T12B3.3 (GP-PDE domain-containing protein)
- T22G5.1 (GP-PDE domain-containing protein)
- ZC155.4 (GP-PDE domain-containing protein)

Identifier: GO:0006580
Synonyms: ethanolamine metabolism
Parent terms: is a amine metabolic process; is a primary alcohol metabolic process
